Organism: Drosophila melanogaster
Source: Gene Ontology annotations
Aspect: biological process
Evidence codes: IBA biological aspect of ancestor; IEA electronic annotation; IMP mutant phenotype; ISS sequence or structural similarity

Genes annotated directly (7):
- Axn (Axin): acts upstream of, IMP PMID:12711303
- CG7766 (uncharacterized protein): involved in, IEA
- CG8475 (uncharacterized protein): involved in, IEA
- MFS16 (Major Facilitator Superfamily Transporter 16): involved in, ISS
- PhKgamma (Phosphorylase kinase gamma): involved in, IEA
- sgg (shaggy): acts upstream of, IMP PMID:12711303
- UGP (UDP-glucose pyrophosphorylase): involved in, IBA

Further genes annotated to more specific terms (19):
AGBE, Atg1, Atg10, Atg12, Atg16, Atg17, Atg18a, Atg18b, Atg2, Atg3, Atg5, Atg6, Atg9, CG11975, CG9485, Glyp, Glys, Gyg, Pgm1

GO term: glycogen metabolic process
The chemical reactions and pathways involving glycogen, a polydisperse, highly branched glucan composed of chains of D-glucose residues in alpha-(1->4) glycosidic linkage, joined together by alpha-(1->6) glycosidic linkages.
Identifier: GO:0005977
Synonyms: glycogen metabolism
Parent terms: is a energy reserve metabolic process; is a glucan metabolic process
Child terms with annotated genes: glycogen biosynthetic process (6); glycogen catabolic process (16)
